ALL-TRANS-RETINAL
Homo sapiens, Harmonizome dataset DGIdb Drug Targets 2026

Link: https://dgidb.org/results?searchType=drug&searchTerms=ALL-TRANS-RETINAL
Set type: drug
Association: protein-drug associations by data aggregation and curation
Measurement: association by data aggregation

Genes (7):
- OPN1LW (opsin 1, long wave sensitive)
- CXCL8 (C-X-C motif chemokine ligand 8)
- PPARD (peroxisome proliferator activated receptor delta)
- ESR1 (estrogen receptor 1)
- ALDH1A1 (aldehyde dehydrogenase 1 family member A1)
- NFE2L2 (NFE2 like bZIP transcription factor 2)
- AR (androgen receptor)
